Organism: Homo sapiens
Source: CellMarker 2.0
Tissue: Thymus
Condition: normal

Marker genes (3):
- BEX1 (brain expressed X-linked 1): experiment (PMID 34659232)
- MYOD1 (myogenic differentiation 1): experiment (PMID 34659232)
- MYOG (myogenin): experiment (PMID 34659232)

Cell type: Myoid cell, Thymus
Papers: Novel Combination of Surface Markers for the Reliable and Comprehensive Identification of Human Thymic Epithelial Cells by Flow Cytometry: Quantitation and Transcriptional Characterization of Thymic Stroma in a Pediatric Cohort. Frontiers in immunology 2021 (PMID 34659232)
